# PE(20:3(8Z,11Z,14Z)/20:2(11Z,14Z))

Organism: Homo sapiens
Source: Harmonizome dataset HMDB Metabolites of Enzymes
Set type: metabolite
Association: protein-metabolite associations by manual literature curation
Measurement: association by literature curation

Genes (42):
- ABHD4 (abhydrolase domain containing 4, N-acyl phospholipase B)
- ATP10A (ATPase phospholipid transporting 10A (putative))
- ATP10B (ATPase phospholipid transporting 10B (putative))
- ATP10D (ATPase phospholipid transporting 10D (putative))
- ATP11A (ATPase phospholipid transporting 11A)
- ATP11B (ATPase phospholipid transporting 11B (putative))
- ATP11C (ATPase phospholipid transporting 11C (ATP11C blood group))
- ATP8A1 (ATPase phospholipid transporting 8A1)
- ATP8A2 (ATPase phospholipid transporting 8A2)
- ATP8B1 (ATPase phospholipid transporting 8B1)
- ATP8B2 (ATPase phospholipid transporting 8B2)
- ATP8B3 (ATPase phospholipid transporting 8B3)
- ATP8B4 (ATPase phospholipid transporting 8B4 (putative))
- ATP9A (ATPase phospholipid transporting 9A)
- CEPT1 (choline/ethanolamine phosphotransferase 1)
- NAPEPLD (N-acyl phosphatidylethanolamine phospholipase D)
- PEBP1 (phosphatidylethanolamine binding protein 1)
- PEBP4 (phosphatidylethanolamine binding protein 4)
- PEMT (phosphatidylethanolamine N-methyltransferase)
- PISD (phosphatidylserine decarboxylase)
- PLA2G10 (phospholipase A2 group X)
- PLA2G12B (phospholipase A2 group XIIB)
- PLA2G1B (phospholipase A2 group IB)
- PLA2G2D (phospholipase A2 group IID)
- PLA2G2E (phospholipase A2 group IIE)
- PLA2G2F (phospholipase A2 group IIF)
- PLA2G3 (phospholipase A2 group III)
- PLA2G4A (phospholipase A2 group IVA)
- PLA2G4B (phospholipase A2 group IVB)
- PLA2G5 (phospholipase A2 group V)
- PLA2G6 (phospholipase A2 group VI)
- PLD1 (phospholipase D1)
- PLD2 (phospholipase D2)
- PLD3 (phospholipase D family member 3)
- PLD4 (phospholipase D family member 4)
- PLSCR1 (phospholipid scramblase 1)
- PLSCR2 (phospholipid scramblase 2)
- PLSCR3 (phospholipid scramblase 3)
- PLSCR4 (phospholipid scramblase 4)
- PLSCR5 (phospholipid scramblase family member 5)
- PLTP (phospholipid transfer protein)
- SELENOI (selenoprotein I)

Link: http://www.hmdb.ca/metabolites/HMDB09363
